# pancreas

Organism: Danio rerio
Source: Alliance of Genome Resources curated wild-type expression
Aspect: zebrafish anatomy

The pancreas is an organ composed of endocrine and exocrine glandular tissue that produce hormones and digestive enzymes.  Unlike in other studied vertebrates the pancreas in zebrafish develops from two buds, one anterior  and one posterior. In adult fish the main pancreas is located on the right side attached to the lateral aspect of the intestine by the pancreatic duct. Typically, one large islet and 3-6 smaller islets occupy the main pancreas. The tail of the pancreas is embedded with single beta cells or clusters of small islets and extends caudally along the right side of the intestine.

Genes expressed here (360):
- aars1: (Hatching:Long-pec, RNA in situ) PMID:34872004; (Larval:Day 4, RNA in situ) PMID:34872004; 1 more
- abcc12: (Adult, RT-PCR) PMID:33771553
- abcc4: (Larval:Protruding-mouth, RNA in situ) PMID:25478949; (Pharyngula:High-pec, RNA in situ); 2 more
- adipoqb (adiponectin, C1Q and collagen domain containing, b): (Adult, RT-PCR) PMID:20925116
- adrb1: (Adult, RT-PCR) PMID:19540320
- adrb2a: (Adult, RT-PCR) PMID:19540320
- adrb2b: (Adult, RT-PCR) PMID:19540320
- ahctf1 (AT-hook containing transcription factor 1): (Larval:Day 4, RNA in situ) PMID:19073184; (Hatching:Long-pec, RNA in situ) PMID:18974873
- ahcy: (Hatching:Long-pec, RNA in situ) PMID:19201949; (Larval:Day 5, RNA in situ) PMID:16631158; 2 more
- aimp1a (aminoacyl tRNA synthetase complex interacting multifunctional protein 1a): (Larval:Day 4, RNA in situ) PMID:34872004
- alcama: (Larval:Protruding-mouth, immunohistochemistry) PMID:18394596
- aldh18a1 (aldehyde dehydrogenase 18 family, member A1): (Larval:Protruding-mouth, RNA in situ)
- aldh2.2: (Pharyngula:High-pec, RNA in situ); (Hatching:Long-pec, RNA in situ)
- aldob: (Larval:Day 4, RNA in situ) PMID:16631158; (Larval:Day 5, RNA in situ) PMID:16631158; 1 more
- amfra: (Adult, western) PMID:25064675; (Larval:Day 5, RNA in situ) PMID:25064675; 1 more
- amy2a: (Larval:Day 5, RNA in situ)
- amy2al1: (Larval:Day 5, RNA in situ)
- ankef1a: (Larval:Day 5, RNA in situ) PMID:31520739
- ankef1b (ankyrin repeat and EF-hand domain containing 1b): (Larval:Day 5, RNA in situ) PMID:31520739
- anxa4: (Larval:Protruding-mouth, immunohistochemistry) PMID:29091294
- ap1m2: (Adult, RT-PCR) PMID:20652956
- apoc2: (Larval:Day 5, RNA in situ) PMID:16631158; (Larval:Day 4, RNA in situ) PMID:16631158; 1 more
- apol1: (Adult, RT-PCR) PMID:27138898; (Adult, immunohistochemistry) PMID:27138898
- aqp12: (Hatching:Long-pec, RNA in situ) PMID:30951885
- arf6a: (Larval:Protruding-mouth, RNA in situ) PMID:26379158
- arf6b: (Larval:Protruding-mouth, RNA in situ) PMID:26379158
- as.1666: (Pharyngula:High-pec, RNA in situ); (Hatching:Long-pec, RNA in situ); 1 more
- asb11: (Adult, RT-PCR) PMID:22512762
- bhlhe40: (Larval:Day 5, RNA in situ) PMID:16678499
- bms1: (Hatching:Pec-fin, RNA in situ) PMID:23021545; (Larval:Protruding-mouth, RNA in situ) PMID:23021545
- brpf1: (Hatching:Long-pec, RNA in situ) PMID:18469222
- ca4a: (Larval:Days 7-13, RNA in situ) PMID:23565095
- ca5a: (Hatching:Long-pec, RNA in situ) PMID:23565095
- cad: (Larval:Protruding-mouth, RNA in situ) PMID:18213387; (Larval:Protruding-mouth, RNA in situ) PMID:15937129; 3 more
- cbsa: (Larval:Day 5, RNA in situ)
- cbsb: (Hatching:Long-pec, RNA in situ); (Pharyngula:High-pec, RNA in situ)
- ccdc80 (coiled-coil domain containing 80): (Adult, RT-PCR) PMID:25205658
- ccn2a: (Hatching:Long-pec, RNA in situ); (Pharyngula:High-pec, RNA in situ)
- ccnd1: (Larval:Day 4, RNA in situ) PMID:28642062
- ccne2 (cyclin E2): (Larval:Day 4, RNA in situ) PMID:28642062
- ccng1: (Larval:Protruding-mouth, RNA in situ) PMID:16322560
- cd59a: (Larval:Protruding-mouth, RNA in situ) PMID:35748863
- cdk5rap3: (Larval:Day 5, RNA in situ) PMID:21523853; (Larval:Day 4, RNA in situ) PMID:21523853
- cdkn1a: (Larval:Protruding-mouth, RNA in situ) PMID:16322560
- cebpa: (Adult, RT-PCR) PMID:20925116
- cebpb: (Adult, RT-PCR) PMID:20925116
- cel.1: (Larval:Day 5, RNA in situ); (Larval:Day 4, RNA in situ) PMID:37175447
- cela1.1: (Larval:Day 5, RNA in situ)
- cela1.3: (Larval:Protruding-mouth, RNA in situ); (Larval:Day 5, RNA in situ)
- cela1.5: (Larval:Day 5, RNA in situ)
- cela1.6: (Larval:Day 5, RNA in situ)
- cenpw: (Adult, RT-PCR) PMID:21838932
- cfd: (Adult, RT-PCR) PMID:20925116
- cftr: (Larval:Protruding-mouth, RNA in situ) PMID:25592226
- chn1: (Hatching:Long-pec, RNA in situ) PMID:16569702; (Larval:Day 5, RNA in situ) PMID:16569702; 2 more
- cldn15a: (Larval:Protruding-mouth, RNA in situ) PMID:17632505
- cldn15lb: (Larval:Protruding-mouth, RNA in situ) PMID:22020048
- cldn7b: (Pharyngula:High-pec, RNA in situ); (Hatching:Long-pec, RNA in situ)
- cnrip1a (cannabinoid receptor interacting protein 1a): (Larval:Day 5, RNA in situ) PMID:36553541; (Juvenile:Days 30-44, RNA in situ) PMID:36553541
- col15a1b: (Hatching:Long-pec, RNA in situ); (Pharyngula:High-pec, RNA in situ)
- cp: (Larval:Day 4, RNA in situ) PMID:23515471; (Hatching:Long-pec, RNA in situ) PMID:23515471
- cpa1: (Larval:Day 4, RNA in situ) PMID:20885977
- cpa2: (Larval:Protruding-mouth, RNA in situ); (Larval:Day 5, RNA in situ); 1 more
- cpa4 (carboxypeptidase A4): (Larval:Day 4, RNA in situ) PMID:20885977; (Larval:Day 5, RNA in situ)
- cpa5: (Larval:Day 5, immunohistochemistry) PMID:15963491; (Adult, RNA in situ) PMID:18635811; 5 more
- csad: (Larval:Protruding-mouth, RNA in situ) PMID:22907836
- ctrb.1: (Larval:Protruding-mouth, RNA in situ); (Larval:Day 5, RNA in situ); 2 more
- ctrl: (Larval:Day 5, RNA in situ)
- cxcl8a: (Adult, RT-PCR) PMID:19941893
- cxcr1: (Adult, RT-PCR) PMID:19941893
- cxcr2: (Adult, RT-PCR) PMID:19941893
- cyp11a1.1 (cytochrome P450 family 11 subfamily A member 1, tandem duplicate 1): (Adult, RT-PCR) PMID:20965759
- dact2: (Adult, RNA in situ) PMID:31983425
- dcc: (Larval:Day 5, RNA in situ) PMID:16028271
- ddx21: (Pharyngula:High-pec, RNA in situ); (Hatching:Long-pec, RNA in situ)
- ddx46: (Larval:Day 4, RNA in situ) PMID:22442707; (Hatching:Long-pec, RNA in situ) PMID:22442707
- dhps: (Larval:Protruding-mouth, RNA in situ) PMID:26299433; (Hatching:Long-pec, RNA in situ) PMID:26299433
- dnajc3a: (Larval:Day 5, RNA in situ)
- dnmt3aa: (Larval:Protruding-mouth, RNA in situ) PMID:24509247
- dnmt3bb.1: (Hatching:Long-pec, RNA in situ) PMID:24509247; (Larval:Protruding-mouth, RNA in situ) PMID:24509247
- dre-mir-216a: (Larval:Day 5, RNA in situ) PMID:15919954
- eif3i: (Larval:Protruding-mouth, RNA in situ) PMID:25147179; (Larval:Day 4, RNA in situ) PMID:25147179; 1 more
- eif4e2: (Hatching:Long-pec, RNA in situ) PMID:30902983
- eif4ebp3: (Pharyngula:High-pec, RNA in situ); (Hatching:Long-pec, RNA in situ) PMID:24143132; 2 more
- eif5a: (Larval:Protruding-mouth, RNA in situ) PMID:26299433; (Hatching:Long-pec, RNA in situ) PMID:26299433
- ela2l: (Larval:Day 5, RNA in situ)
- ela3l: (Larval:Day 4, in situ reporter) PMID:36065184; (Larval:Day 4, RNA in situ) PMID:18213387; 2 more
- elapor1: (Hatching:Long-pec, RNA in situ); (Pharyngula:High-pec, RNA in situ)
- elf3: (Larval:Day 4, RNA in situ) PMID:36383615
- enosf1: (Larval:Day 4, RNA in situ) PMID:21943404
- eprs1: (Larval:Day 4, RNA in situ) PMID:34872004
- eps15l1b: (Larval:Day 6, RNA in situ) PMID:26161877
- esr2b: (Hatching:Long-pec, RNA in situ); (Pharyngula:High-pec, RNA in situ)
- f2r: (Larval:Protruding-mouth, RNA in situ) PMID:21181945; (Hatching:Long-pec, RNA in situ) PMID:21181945
- fabp2: (Larval:Day 4, RNA in situ) PMID:16396911
- fabp3: (Larval:Day 5, RNA in situ) PMID:17480210
- fabp4a: (Larval:Days 7-13, RNA in situ) PMID:19366995; (Adult, RT-PCR) PMID:20925116; 2 more
- farsa: (Hatching:Long-pec, RNA in situ) PMID:34872004
- fgf18a: (Hatching:Long-pec, RNA in situ) PMID:19562753
- fgf24: (Hatching:Long-pec, RNA in situ) PMID:19562753
- fgfrl1a: (Larval:Day 4, RNA in situ) PMID:18804112
- foxa2: (Larval:Protruding-mouth, RNA in situ) PMID:16099813
- foxa3: (Hatching:Pec-fin, RNA in situ) PMID:22442707; (Hatching:Pec-fin, RNA in situ) PMID:19481538; 40 more
- foxo1a: (Hatching:Long-pec, RNA in situ) PMID:17993506
- furina: (Larval:Protruding-mouth, RNA in situ) PMID:23935514
- furinb: (Larval:Protruding-mouth, RNA in situ) PMID:23935514
- gamt: (Adult, immunohistochemistry) PMID:20409172; (Adult, RNA in situ) PMID:20409172
- gapdhs: (Larval:Protruding-mouth, RNA in situ); (Larval:Day 5, RNA in situ)
- gars1: (Larval:Day 4, RNA in situ) PMID:34872004
- gata5 (GATA binding protein 5): (Hatching:Long-pec, RNA in situ) PMID:16079152
- gata6: (Pharyngula:High-pec, RNA in situ); (Hatching:Long-pec, RNA in situ); 12 more
- gatm: (Adult, RNA in situ) PMID:20409172; (Larval:Protruding-mouth, RNA in situ) PMID:16631158; 2 more
- gcga: (Hatching:Long-pec, RNA in situ); (Hatching:Long-pec, RNA in situ) PMID:22057270; 6 more
- gdf6a: (Pharyngula:High-pec, RNA in situ); (Hatching:Long-pec, RNA in situ)
- gfi1aa (growth factor independent 1A transcription repressor a): (Larval:Protruding-mouth, RNA in situ) PMID:27432513
- ghrl: (Larval:Protruding-mouth, RNA in situ) PMID:19264876; (Larval:Day 5, RNA in situ) PMID:19264876; 3 more
- gip: (Larval:Day 4, RNA in situ) PMID:19793957; (Adult, northern) PMID:21723886; 8 more
- gja1b: (Larval:Day 5, RNA in situ); (Hatching:Long-pec, RNA in situ)
- glis3: (Adult, RT-PCR) PMID:30555422
- glo1 (glyoxalase 1): (Hatching:Long-pec, RNA in situ); (Pharyngula:High-pec, RNA in situ)
- gon4la: (Adult, RNA in situ) PMID:41935090
- gper1: (Hatching:Long-pec, RNA in situ) PMID:23583372; (Larval:Protruding-mouth, RNA in situ) PMID:23583372
- gpia: (Adult, RT-PCR) PMID:19166981; (Adult, northern) PMID:19166981; 1 more
- grna: (Adult, RT-PCR) PMID:16277664
- grna.1: (Adult, RT-PCR) PMID:16277664
- grnb: (Larval:Day 5, RNA in situ) PMID:16277664; (Adult, RT-PCR) PMID:16277664
- hdlbpa: (Hatching:Long-pec, RNA in situ); (Pharyngula:High-pec, RNA in situ)
- hgfb: (Larval:Protruding-mouth, RNA in situ) PMID:23935514
- hhex: (Hatching:Long-pec, RNA in situ) PMID:19374549; (Hatching:Long-pec, RNA in situ) PMID:21857963; 1 more
- hm13 (histocompatibility (minor) 13): (Larval:Day 5, RNA in situ)
- hnf1ba: (Hatching:Long-pec, RNA in situ) PMID:18635606
- hoxb8a: (Pharyngula:High-pec, RNA in situ); (Hatching:Long-pec, RNA in situ)
- hoxc8a: (Hatching:Long-pec, RNA in situ); (Pharyngula:High-pec, RNA in situ)
- hps1: (Pharyngula:High-pec, RNA in situ); (Hatching:Long-pec, RNA in situ)
- hs3st1l1: (Hatching:Long-pec, RNA in situ) PMID:17075882
- hsd11b2: (Hatching:Long-pec, RNA in situ); (Pharyngula:High-pec, RNA in situ)
- hspd1: (Hatching:Long-pec, RNA in situ); (Pharyngula:High-pec, RNA in situ)
- iars1: (Larval:Day 4, RNA in situ) PMID:34872004; (Larval:Protruding-mouth, RNA in situ) PMID:34872004
- idh3b: (Hatching:Long-pec, RNA in situ); (Pharyngula:High-pec, RNA in situ)
- ids: (Adult, RT-PCR) PMID:19761845
- igfbp7: (Adult, RT-PCR) PMID:19542015
- il15l: (Adult, RNA in situ) PMID:16919968
- im:6910558: (Larval:Day 5, RNA in situ)
- im:7136398: (Larval:Day 5, RNA in situ)
- im:7142877: (Pharyngula:High-pec, RNA in situ); (Hatching:Long-pec, RNA in situ)
- im:7152659: (Hatching:Long-pec, RNA in situ); (Pharyngula:High-pec, RNA in situ)
- inka1a (inka box actin regulator 1a): (Pharyngula:High-pec, RNA in situ); (Hatching:Long-pec, RNA in situ)
- ins: (Larval:Protruding-mouth, RNA in situ) PMID:20133783; (Larval:Protruding-mouth, RNA in situ) PMID:17059815; 45 more
- insb: (Hatching:Long-pec, RNA in situ) PMID:16849636
- insl5a: (Larval:Protruding-mouth, RNA in situ) PMID:29319231
- insm1b: (Larval:Protruding-mouth, RNA in situ) PMID:32867764
- insra (insulin receptor a): (Larval:Day 4, RNA in situ) PMID:26658317
- insrb: (Larval:Day 4, RNA in situ) PMID:26658317; (Hatching:Long-pec, RNA in situ) PMID:26658317
- irf6: (Larval:Protruding-mouth, RNA in situ) PMID:15939375
- isl1a (ISL LIM homeobox 1a): (Larval:Protruding-mouth, RNA in situ) PMID:29203233; (Larval:Protruding-mouth, RNA in situ) PMID:23352790; 1 more
- isl2b: (Larval:Protruding-mouth, RNA in situ) PMID:18213387
- kars1 (lysyl-tRNA synthetase 1): (Larval:Protruding-mouth, RNA in situ) PMID:34172899
- kiss1: (Adult, RT-PCR) PMID:18509165
- kiss1rb: (Adult, RT-PCR) PMID:18509165
- kl: (Larval:Day 5, RNA in situ) PMID:22885518; (Larval:Protruding-mouth, RNA in situ) PMID:22885518
- klf6a: (Larval:Protruding-mouth, RNA in situ) PMID:20430021; (Larval:Day 4, RNA in situ) PMID:20430021
- kras (KRas proto-oncogene, GTPase): (Adult, RT-PCR) PMID:18682746
- lasp1: (Adult, western) PMID:36672776
- lepr: (Larval:Day 5, RNA in situ) PMID:19941865
- lgr4: (Larval:Protruding-mouth, RNA in situ) PMID:21570488; (Larval:Day 4, RNA in situ) PMID:21570488; 1 more
- limk2: (Larval:Day 4, RNA in situ) PMID:17300993
- lman1: (Larval:Day 5, RNA in situ)
- lmf2b: (Larval:Day 5, RNA in situ)
- lrfn5a: (Hatching:Long-pec, RNA in situ); (Pharyngula:High-pec, RNA in situ)
- lsr: (Larval:Protruding-mouth, RNA in situ) PMID:18654634; (Hatching:Long-pec, RNA in situ) PMID:18654634
- ltbp1: (Larval:Protruding-mouth, RNA in situ) PMID:35320333
- ltv1: (Larval:Protruding-mouth, RNA in situ) PMID:34692673; (Hatching:Long-pec, RNA in situ) PMID:34692673
- ly97.2: (Larval:Protruding-mouth, RNA in situ) PMID:30149151
- lzts2a: (Hatching:Long-pec, RNA in situ) PMID:22057270
- map1lc3b: (Adult, western) PMID:22290406
- mars1: (Hatching:Long-pec, RNA in situ) PMID:34872004; (Larval:Day 4, RNA in situ) PMID:34872004; 1 more
- mb: (Larval:Day 5, RNA in situ) PMID:19378255
- mcc: (Larval:Day 5, RNA in situ) PMID:25183869
- met: (Larval:Protruding-mouth, RNA in situ) PMID:19035351
- mid1ip1b: (Pharyngula:Prim-25, RNA in situ) PMID:30174135; (Hatching:Long-pec, RNA in situ) PMID:30174135; 4 more
- mif: (Adult, RT-PCR) PMID:18068224
- mir145: (Adult, RT-PCR) PMID:21159816
- mir217-1: (Larval:Days 7-13, RNA in situ) PMID:15919954
- mknk2b: (Adult, RNA-seq) PMID:35697798
- mnx1 (motor neuron and pancreas homeobox 1): (Larval:Protruding-mouth, RNA in situ) PMID:22008465
- mnx2a: (Larval:Protruding-mouth, RNA in situ) PMID:17059815
- mst1: (Pharyngula:High-pec, RNA in situ); (Hatching:Long-pec, RNA in situ)
- mt2: (Larval:Days 7-13, RNA in situ) PMID:15276328
- mthfd1b (methylenetetrahydrofolate dehydrogenase (NADP+ dependent) 1b): (Pharyngula:High-pec, RNA in situ); (Hatching:Long-pec, RNA in situ)
- mtr: (Pharyngula:High-pec, RNA in situ); (Hatching:Long-pec, RNA in situ)
- mybbp1a (MYB binding protein (P160) 1a): (Pharyngula:High-pec, RNA in situ); (Hatching:Long-pec, RNA in situ)
- myca: (Pharyngula:High-pec, RNA in situ); (Hatching:Long-pec, RNA in situ); 2 more
- myo1cb: (Larval:Protruding-mouth, immunohistochemistry) PMID:23715127
- nars1 (asparaginyl-tRNA synthetase 1): (Larval:Protruding-mouth, RNA in situ) PMID:34872004; (Larval:Day 4, RNA in situ) PMID:34872004; 1 more
- neu3.3: (Larval:Day 5, RNA in situ)
- neurod1: (Hatching:Long-pec, RNA in situ)
- nkx2.2a: (Larval:Protruding-mouth, RNA in situ) PMID:18804112; (Adult, RT-PCR) PMID:17335795; 3 more
- nkx6-1: (Hatching:Long-pec, RNA in situ) PMID:20122912
- nkx6-2: (Hatching:Long-pec, RNA in situ) PMID:20122912
- nol9: (Larval:Day 4, RNA in situ) PMID:26624285; (Larval:Day 5, RNA in situ) PMID:26624285
- nom1: (Larval:Protruding-mouth, RNA in situ) PMID:24967912
- npdc1a: (Larval:Day 5, RNA in situ)
- nr0b1: (Adult, RT-PCR) PMID:20965759
- nr3c1: (Hatching:Long-pec, RNA in situ) PMID:24796658
- nr5a1a: (Adult, RT-PCR) PMID:20965759
- nras (NRAS proto-oncogene, GTPase): (Adult, RT-PCR) PMID:18682746
- nucb2b: (Hatching:Long-pec, RNA in situ); (Larval:Day 5, RNA in situ); 1 more
- numb: (Hatching:Long-pec, RNA in situ) PMID:26392552
- nupr1b: (Larval:Day 4, RNA in situ) PMID:16631158; (Larval:Day 5, RNA in situ) PMID:16631158; 1 more
- onecut1 (one cut homeobox 1): (Larval:Protruding-mouth, RNA in situ) PMID:15385156
- or109-6: (Larval:Day 6, RNA in situ) PMID:36944644
- or137-9: (Larval:Day 6, RNA in situ) PMID:36944644
- or30bt1: (Larval:Day 6, RNA in situ) PMID:36944644
- or30bt3 (odorant receptor family 30, subfamily BT, member 3): (Larval:Day 6, RNA in situ) PMID:36944644
- or30bu2: (Larval:Day 6, RNA in situ) PMID:36944644
- or30by3: (Larval:Day 6, RNA in situ) PMID:36944644
- or41a3: (Larval:Day 6, RNA in situ) PMID:36944644
- or42e1: (Larval:Day 6, RNA in situ) PMID:36944644
- or62b3: (Larval:Day 6, RNA in situ) PMID:36944644
- or64b2: (Larval:Day 6, RNA in situ) PMID:36944644
- or64c1: (Larval:Day 6, RNA in situ) PMID:36944644
- or71at1: (Larval:Day 6, RNA in situ) PMID:36944644
- or80a13: (Larval:Day 6, RNA in situ) PMID:36944644
- or80a6: (Larval:Day 6, RNA in situ) PMID:36944644
- or90b2: (Larval:Day 6, RNA in situ) PMID:36944644
- or92a1: (Larval:Day 6, RNA in situ) PMID:36944644
- or92a2: (Larval:Day 6, RNA in situ) PMID:36944644
- or93a10p: (Larval:Day 6, RNA in situ) PMID:36944644
- or93a2: (Larval:Day 6, RNA in situ) PMID:36944644
- or93a6: (Larval:Day 6, RNA in situ) PMID:36944644
- ostc: (Larval:Day 5, RNA in situ)
- pabpc1a: (Larval:Protruding-mouth, RNA in situ)
- pappab: (Adult, RT-PCR) PMID:23430244
- pax6b: (Hatching:Long-pec, RNA in situ) PMID:25559265; (Adult, RT-PCR) PMID:18282108
- pcsk1: (Adult, RT-PCR) PMID:19332069
- pcsk1nl: (Larval:Protruding-mouth, RNA in situ) PMID:18948394; (Hatching:Long-pec, RNA in situ) PMID:18948394; 1 more
- pdia2: (Hatching:Long-pec, RNA in situ); (Larval:Day 5, RNA in situ); 1 more
- pdx1 (pancreatic and duodenal homeobox 1): (Larval:Protruding-mouth, RNA in situ) PMID:15963491; (Larval:Protruding-mouth, RNA in situ) PMID:16246260; 16 more
- perp: (Hatching:Long-pec, RNA in situ) PMID:15529176
- pes1: (Larval:Protruding-mouth, RNA in situ) PMID:8985183; (Larval:Protruding-mouth, RNA in situ) PMID:22872088
- pgrmc1: (Pharyngula:High-pec, RNA in situ); (Hatching:Long-pec, RNA in situ)
- phb2b: (Hatching:Long-pec, RNA in situ); (Pharyngula:High-pec, RNA in situ)
- pigh: (Hatching:Long-pec, RNA in situ); (Pharyngula:High-pec, RNA in situ)
- pmm2: (Pharyngula:High-pec, RNA in situ); (Hatching:Long-pec, RNA in situ)
- polg: (Adult, RT-PCR) PMID:33469036
- pparg: (Adult, RT-PCR) PMID:20925116; (Larval:Days 14-20, RNA in situ) PMID:19366995
- prdx3 (peroxiredoxin 3): (Pharyngula:High-pec, RNA in situ); (Hatching:Long-pec, RNA in situ)
- prdx4: (Larval:Day 5, RNA in situ); (Larval:Day 4, RNA in situ) PMID:18213387
- prodh2: (Larval:Day 5, RNA in situ)
- prox1a: (Larval:Protruding-mouth, immunohistochemistry) PMID:22537488; (Larval:Protruding-mouth, RNA in situ) PMID:22292055; 8 more
- prss1: (Larval:Day 5, RNA in situ) PMID:30457989; (Larval:Day 5, RNA in situ); 26 more
- prss59.1: (Larval:Day 5, RNA in situ); (Larval:Protruding-mouth, RNA in situ)
- ptf1a: (Hatching:Long-pec, RNA in situ); (Hatching:Long-pec, RNA in situ) PMID:18687323; 6 more
- pthlha: (Larval:Protruding-mouth, RNA in situ) PMID:22761277
- pthlhb: (Larval:Protruding-mouth, RNA in situ) PMID:22761277
- pwp2h (PWP2 small subunit processome component): (Larval:Protruding-mouth, RNA in situ) PMID:23408911; (Larval:Day 4, RNA in situ) PMID:23408911; 4 more
- qars1: (Larval:Protruding-mouth, RNA in situ) PMID:34872004; (Larval:Day 4, RNA in situ) PMID:34872004; 1 more
- raptor: (Larval:Day 4, RNA in situ) PMID:29246861
- rars1: (Larval:Protruding-mouth, RNA in situ) PMID:34872004; (Hatching:Long-pec, RNA in situ) PMID:34872004; 1 more
- rca2.1 (regulator of complement activation group 2 gene 1): (Adult, RT-PCR) PMID:25452563
- rcl1: (Larval:Day 4, RNA in situ) PMID:34019640; (Larval:Day 5, RNA in situ) PMID:34019640; 1 more
- rcn1: (Adult, RT-PCR) PMID:18282108
- renbp: (Pharyngula:High-pec, RNA in situ); (Hatching:Long-pec, RNA in situ)
- rfx6: (Larval:Protruding-mouth, RNA in situ) PMID:23352790
- rgs4: (Hatching:Long-pec, RNA in situ) PMID:23052218
- rhag: (Hatching:Long-pec, RNA in situ); (Pharyngula:High-pec, RNA in situ)
- rims2a: (Larval:Day 5, RNA in situ)
- rln1: (Larval:Protruding-mouth, RNA in situ) PMID:22671140; (Larval:Day 4, RNA in situ) PMID:22671140; 1 more
- rnpc3: (Larval:Day 4, RNA in situ) PMID:24516132; (Larval:Day 5, RNA in situ) PMID:24516132; 2 more
- rorca (RAR-related orphan receptor C a): (Larval:Protruding-mouth, RNA in situ) PMID:17374568
- rpl11: (Hatching:Long-pec, RNA in situ) PMID:23697888
- rpl12: (Hatching:Long-pec, RNA in situ) PMID:23697888
- rpl15: (Hatching:Long-pec, RNA in situ) PMID:23697888
- rpl18a: (Hatching:Long-pec, RNA in situ) PMID:23697888
- rpl19: (Hatching:Long-pec, RNA in situ) PMID:23697888
- rpl21: (Hatching:Long-pec, RNA in situ) PMID:23697888
- rpl23: (Hatching:Long-pec, RNA in situ) PMID:23697888
- rpl23a: (Larval:Protruding-mouth, RNA in situ) PMID:23697888
- rpl24: (Hatching:Long-pec, RNA in situ) PMID:23697888
- rpl27: (Hatching:Long-pec, RNA in situ) PMID:23697888
- rpl28: (Hatching:Long-pec, RNA in situ) PMID:23697888
- rpl3 (ribosomal protein L3): (Larval:Protruding-mouth, RNA in situ) PMID:22872088; (Larval:Day 5, RNA in situ) PMID:22872088; 1 more
- rpl30 (ribosomal protein L30): (Hatching:Long-pec, RNA in situ) PMID:23697888
- rpl34: (Hatching:Long-pec, RNA in situ) PMID:23697888
- rpl35a: (Hatching:Long-pec, RNA in situ) PMID:23697888
- rpl36: (Hatching:Long-pec, RNA in situ) PMID:23697888
- rpl36a: (Larval:Protruding-mouth, RNA in situ) PMID:23697888
- rpl37: (Hatching:Long-pec, RNA in situ) PMID:23697888
- rpl4: (Hatching:Long-pec, RNA in situ) PMID:23697888
- rpl5a: (Larval:Protruding-mouth, RNA in situ) PMID:16631158; (Larval:Day 5, RNA in situ) PMID:16631158; 1 more
- rpl6 (ribosomal protein L6): (Larval:Day 5, RNA in situ) PMID:23697888; (Larval:Protruding-mouth, RNA in situ) PMID:23697888; 1 more
- rpl8: (Hatching:Long-pec, RNA in situ) PMID:23697888
- rpl9: (Hatching:Long-pec, RNA in situ) PMID:23697888
- rrad: (Hatching:Long-pec, RNA in situ); (Pharyngula:High-pec, RNA in situ)
- rspo3: (Pharyngula:High-pec, RNA in situ); (Hatching:Long-pec, RNA in situ)
- rtn1a: (Larval:Day 5, RNA in situ)
- rwdd3: (Larval:Day 5, RNA in situ)
- sacs: (Adult, RT-PCR) PMID:23280630
- sar1b: (Larval:Day 4, RNA in situ) PMID:25559265
- sardh: (Larval:Day 5, RNA in situ)
- sars1 (seryl-tRNA synthetase 1): (Larval:Protruding-mouth, RNA in situ) PMID:34872004; (Larval:Day 4, RNA in situ) PMID:34872004
- sb:cb226: (Hatching:Long-pec, RNA in situ); (Pharyngula:High-pec, RNA in situ)
- sb:cb793: (Hatching:Long-pec, RNA in situ); (Pharyngula:High-pec, RNA in situ)
- sb:eu619: (Larval:Day 5, RNA in situ)
- sbds: (Larval:Day 5, RNA in situ) PMID:22872088; (Larval:Day 5, RNA in situ) PMID:18356737; 3 more
- scd: (Adult, RT-PCR) PMID:35252813
- scg3: (Pharyngula:High-pec, RNA in situ); (Hatching:Long-pec, RNA in situ)
- scg5: (Pharyngula:High-pec, RNA in situ); (Hatching:Long-pec, RNA in situ); 1 more
- scgn: (Hatching:Long-pec, RNA in situ) PMID:32156735
- sec61a1a (SEC61 translocon subunit alpha 1a): (Larval:Day 5, RNA in situ)
- sec61g: (Larval:Day 5, RNA in situ)
- sephs3: (Hatching:Long-pec, RNA in situ); (Pharyngula:High-pec, RNA in situ)
- septin15: (Adult, RT-PCR) PMID:27114183
- si:dkey-206f10.1: (Larval:Days 7-13, RNA in situ)
- si:dkey-42i9.4: (Larval:Day 5, RNA in situ)
- slc16a2: (Adult, RT-PCR) PMID:21952246
- slc38a5b (solute carrier family 38 member 5b): (Larval:Day 5, RNA in situ)
- slc4a4a: (Adult, RT-PCR) PMID:19625604
- slc51a: (Hatching:Long-pec, RNA in situ); (Pharyngula:High-pec, RNA in situ)
- slc6a8: (Adult, RNA in situ) PMID:20409172
- slc71a1-2: (Larval:Day 4, RNA in situ) PMID:36124551; (Hatching:Long-pec, RNA in situ) PMID:36124551
- snx17: (Hatching:Long-pec, RNA in situ) PMID:25408867
- sox4b: (Hatching:Long-pec, RNA in situ) PMID:23352790
- sox9b: (Larval:Day 5, RNA in situ) PMID:27565026; (Larval:Protruding-mouth, RNA in situ) PMID:22537488
- spata2: (Adult, RT-PCR) PMID:17486545
- spon1b: (Pharyngula:High-pec, RNA in situ); (Larval:Protruding-mouth, RNA in situ) PMID:18213387; 1 more
- ssr4: (Larval:Day 5, RNA in situ)
- sst1.1 (somatostatin 1, tandem duplicate 1): (Pharyngula:High-pec, RNA in situ); (Larval:Day 5, RNA in situ); 1 more
- sst2: (Larval:Protruding-mouth, RNA in situ) PMID:17059815; (Larval:Protruding-mouth, RNA in situ) PMID:18801388; 2 more
- star: (Adult, RT-PCR) PMID:20965759
- stk11 (serine/threonine kinase 11): (Larval:Day 5, RNA in situ) PMID:20925120
- stra6l: (Larval:Day 5, RNA in situ) PMID:29721989; (Larval:Day 5, RNA in situ) PMID:29176573
- susd2: (Hatching:Long-pec, RNA in situ); (Pharyngula:High-pec, RNA in situ)
- suv39h1a: (Larval:Day 4, RNA in situ) PMID:16980612; (Larval:Protruding-mouth, RNA in situ) PMID:16980612; 1 more
- tars1: (Larval:Protruding-mouth, RNA in situ) PMID:30902983
- tcf7l2: (Larval:Days 7-13, RNA in situ) PMID:28851992; (Adult, RT-PCR) PMID:31829936
- tdh: (Larval:Day 5, RNA in situ)
- tm4sf4: (Hatching:Long-pec, RNA in situ) PMID:21750032
- tmed10: (Larval:Protruding-mouth, RNA in situ) PMID:37597605; (Larval:Day 4, RNA in situ) PMID:37597605; 1 more
- tmprss4a: (Adult, RT-PCR) PMID:21657981
- tnksb: (Adult, RT-PCR) PMID:26169937
- tomm22 (translocase of outer mitochondrial membrane 22 homolog (yeast)): (Larval:Day 5, RNA in situ) PMID:20483998; (Larval:Day 4, RNA in situ) PMID:20483998; 1 more
- top2a: (Larval:Protruding-mouth, RNA in situ) PMID:19380487
- tp53: (Larval:Protruding-mouth, RNA in situ) PMID:16322560; (Larval:Protruding-mouth, RNA in situ) PMID:19631206
- trap1 (TNF receptor-associated protein 1): (Adult, western) PMID:33934112; (Adult, RT-PCR) PMID:33934112
- txnipa: (Pharyngula:High-pec, RNA in situ); (Hatching:Long-pec, RNA in situ)
- urb1: (Larval:Day 4, RNA in situ) PMID:29246861
- utp4: (Larval:Protruding-mouth, RNA in situ) PMID:24147052
- vamp2 (vesicle-associated membrane protein 2): (Hatching:Long-pec, RNA in situ); (Pharyngula:High-pec, RNA in situ)
- vars1: (Larval:Protruding-mouth, RNA in situ) PMID:30755616; (Larval:Day 4, RNA in situ) PMID:30755616
- vps33b: (Larval:Protruding-mouth, RNA in situ) PMID:16284120
- vps51: (Adult, RT-PCR) PMID:16581006
- wars1: (Larval:Protruding-mouth, RNA in situ) PMID:34872004; (Larval:Day 4, RNA in situ) PMID:34872004; 1 more
- wdr18: (Larval:Protruding-mouth, RNA in situ) PMID:21876750
- wif1: (Larval:Protruding-mouth, RNA in situ) PMID:22008465
- xbp1: (Larval:Day 5, RNA in situ)
- yars1 (tyrosyl-tRNA synthetase 1): (Larval:Day 4, RNA in situ) PMID:34872004
- zgc:55558: (Adult, RT-PCR) PMID:18682746
- zgc:92590: (Larval:Day 5, RNA in situ); (Larval:Day 4, RNA in situ) PMID:20430021
- zgc:92744: (Pharyngula:High-pec, RNA in situ); (Hatching:Long-pec, RNA in situ); 1 more

Further genes annotated to more specific terms (66):
arxa, rbm19, sec31a, rxfp3.3b, dre-mir-375-2, pglyrp6, mboat4, pdlim3a, nfe2l2a, wwtr1, bach1b, dre-mir-375-1, foxa1, cdx1b, pdlim5a, bhlha15, yap1, tnfa, dkk3b, mafk, scinlb, wfs1b, pdlim4, tbpl1, pdlim1,
limk1a, mlnl, sec13, nr5a2, rnasel1, neurog3, pdlim7, ddit3, klf4, tk2, slc2a2, gck, angptl4, fhl1b, slc7a7, actb1, crlf3, hspa5, nmba, pglyrp5, cse1l, kcnj8, gfer, fgf10b, tfe3a,
ppdpfa, slc5a12, utp25, pax4, map3k15, ptges3a, gata4, rab3da, ikzf5, pglyrp2, lnx2a, fgfr1a, lamc2, cdx4, adora2aa, eif3m

Identifier: ZFA:0000140
Parent terms: is a anatomical entity; is a compound organ; part of pancreatic system; part of pleuroperitoneal region
Child terms with annotated genes: exocrine pancreas (78); endocrine pancreas (55); intrapancreatic duct (1)
